phenylserine aldolase activity
Escherichia coli K-12, Gene Ontology annotations

Catalysis of the reaction: L-threo-3-phenylserine = benzaldehyde + glycine.

Identifier: GO:0050179
Parent terms: is a aldehyde-lyase activity
Aspect: molecular function
Evidence codes: IDA direct assay

Genes annotated directly (1):
- ltaE (low-specificity L-threonine aldolase): enables, IDA PMID:9692922
